Transcription factor: ZNF214 (zinc finger protein 214)
Species: Homo sapiens
Database: ChEA3 tissue library, osteoblast
Content: genes co-expressed with the factor in samples of this tissue

Co-expressed genes (300):
LURAP1L, STAG1, PTPRG, ZNF521, SHISAL1, ZBTB14, CLCN4, MDFIC, FAT4, PXK, SPATA6, TBC1D5, SPIN1, CMTR2, FAM171B, ARHGAP21, PLPP3, KIF27, PLEKHM3, JAK2, PRRX1, MKLN1, GABPA, FZD1, TMX4,
SESTD1, EPC2, GAREM1, INO80, CGGBP1, ZFP37, AHNAK, ARHGAP5, BMI1, HYCC1, NCOA2, TOR1AIP1, ZFYVE9, TRAPPC8, SMAD5, BBS12, ZNF354C, ELK4, SMAD4, ZNF252P, PDE8A, EFNA5, PRKD3, KIFAP3, AFF2,
SLC5A9, SPTLC3, N4BP2, WDR35, GALNT1, CFAP97, NR1D2, ZFYVE16, ARHGAP32, TNKS, TDRD3, ZNF879, ZNF623, FGFR2, HDAC4, C5, IFT70B, SETMAR, PLXNA4, SETBP1, CASD1, CXXC5, ARHGEF12, SMARCAD1, LRRC8D,
SP1, MAP3K2, RYBP, CYP1B1, ZNF621, RNF13, ZBTB41, ZYG11B, PDE7B, PIKFYVE, GLUD1, DIS3L, RAP2A, NBPF1, TMED10, TBC1D14, ELF2, HECTD1, DCLK1, ZNF184, ZNF510, ZNF615, ZCCHC14, KAT14, KANSL3,
PAPSS1, PPM1A, BEND6, OLFML3, TRIM2, IARS1, GLIPR1L1, ATMIN, TDO2, KLHL9, KCTD3, BAG5, PIK3CA, EFNB1, SIK2, KLF13, PIK3R4, GPC6, ZNF507, FLRT3, ZNF573, MED13, ZNF75D, EYA2, PALS2,
TPP2, ZFHX4, THNSL1, RP11-50E11.2, PHIP, SOX4, RAB11FIP2, PDS5A, USP25, KIDINS220, ZXDA, KLHL15, RAPGEF2, ZNF501, JMY, ZNF678, FER, PYGO1, C6orf89, TOGARAM1, STK17A, SNX9, SH3D19, SETX, POGK,
BRD10, USP24, ARHGAP28, DOK6, ZNF624, CREB1, UBTD2, ZC2HC1A, XPOT, LATS1, CAMSAP2, ZNF148, DNAH10OS, EYA4, AUTS2, RESF1, ZBTB37, TMEM43, SAXO6, ZZZ3, MACO1, PABIR1, ZSCAN23, ATG2B, NR2C2,
GPR161, AHR, NR3C1, ACACA, IL18R1, EPHX1, ATF7IP, ASB7, NAPEPLD, ZNF132, IDE, ACAP2, TCF12, LRRC37A16P, SLC23A2, MED13L, FBXL4, RBM12B, RALGPS2, NOTCH2, SNRK, CNTNAP2, IFT70A, ANKRD18EP, SEC22C,
USP34, CDC42BPA, MAP3K3, OLFML1, SOCS6, SMIM14, CDH11, ANKRD50, MMAA, GCC1, SLC30A1, PER3, SPOPL, TRAPPC11, BORCS5, ANK2, ZNF181, DNAJC27, MYO9A, LSAMP, RBSN, KIAA1217, KIAA0232, TEAD1, ALCAM,
ADSS2, MIA3, ZBTB44, FPGT, COP1, SMG1, PRDM4, BCL2, CD109, ZMIZ1, ZNF322, CTNNB1, PCDHGA9, EEF2K, XRN1, ZNF441, IRX6, PTPN13, PIBF1, ARL13B, LNX1, CDK5RAP2, SMARCA2, SHPRH, CAMK2D,
NPL, SEPSECS, ATP9A, ZNF491, PPP4R3B, ZMYND11, RAB30, TENT2, MINDY4, FAM135A, RANBP9, RP11-113D6.10, ATR, IFT38, ASTE1, CCN4, PRKAR1A, ROCK2, RBM43, SNX21, LRRC58, NIPBL, QSER1, MAPK1, ARHGAP12,
BNC2, ASH1L, ACVR1, RFX3, SLFN5, HCFC2, SESN3, USP51, HEATR5A, JAK1, AGAP1, SPECC1L, ASB8, ZNF518A, DDI2, EGFR, TMOD2, LPIN2, EMP1, LEPR, CROT, STXBP5, BICRAL, SCCPDH, AARS1
